GO term: desmosome assembly
Species: Homo sapiens
Database: Gene Ontology annotations
Description: A cellular process that results in the aggregation, arrangement and bonding together of a set of components to form a desmosome. A desmosome is a patch-like intercellular junction found in vertebrate tissues, consisting of parallel zones of two cell membranes, separated by an space of 25-35 nm, and having dense fibrillar plaques in the subjacent cytoplasm.
Identifier: GO:0002159
Parent terms: is a desmosome organization; is a cell-cell junction assembly
Aspect: biological process
Evidence codes: IDA direct assay; IEA electronic annotation; IMP mutant phenotype; ISS sequence or structural similarity

Genes annotated directly (8):
- JUP (junction plakoglobin): involved in, IMP PMID:20859650; IDA PMID:9049256
- DSG3 (desmoglein 3): involved in, IMP PMID:9701552
- DSG2 (desmoglein 2): involved in, ISS; IEA
- PKP2 (plakophilin 2): involved in, IMP PMID:18474624
- PRKCA (protein kinase C alpha): involved in, IMP PMID:18474624
- PKP3 (plakophilin 3): involved in, IMP PMID:20859650; ISS; IEA
- PKP1 (plakophilin 1): involved in, ISS; IEA
- CDH1 (cadherin 1): involved in, IMP PMID:29999492
